# clypeo-labral disc

Organism: Drosophila melanogaster
Source: Alliance of Genome Resources curated wild-type expression

Imaginal disc that in the adults gives rise to the labrum, anterior and posterior cibarial plates, fish trap bristles, epipharyngeal sclerite and clypeus (Cohen, 1993).

Genes expressed here (4):
- heca (headcase): (third instar larval stage, in situ reporter) PMID:8575315
- Optix (optix): (embryonic stage, RNA in situ) PMID:10381573
- Rx (Retinal Homeobox): (third instar larval stage, immunohistochemistry) PMID:12871701
- Ten-m (Tenascin major): (wandering third instar larval stage, immunohistochemistry) PMID:9142491

Identifier: FBbt:00001765
Synonyms: clypeolabral disc
Parent terms: is a imaginal disc; is a anterior ectoderm derivative; part of larval labral segment
